regulation of smooth muscle cell migration
Mus musculus, miEAA, miRPathDB GO Biological process mature

microRNAs (1):
mmu-miR-2861
